Organism: Schizosaccharomyces pombe
Source: PomBase single-locus phenotype annotations

Genes whose perturbation gives this phenotype (3):
- for3 (formin For3): for3delta (deletion, microscopy) PMID:25837586
- gef1 (RhoGEF for Cdc42 (Gef1)): gef1delta (deletion, microscopy) PMID:25837586
- rdi1 (Rho GDP dissociation inhibitor Rdi1): rdi1delta (deletion, microscopy) PMID:25837586

Phenotype: normal rate of protein movement within plasma membrane at cell tip
A cellular process phenotype observed in the vegetative growth phase of the life cycle in which the rate, or speed, of movement of one or more proteins within the plasma membrane of the cell tip is normal (i.e. indistinguishable from wild type).
Identifier: FYPO:0005805
Synonyms: normal rate of protein movement within plasma membrane at cell end; normal rate of protein movement within plasma membrane at cell tip during vegetative growth
Parent terms: is a normal protein movement within plasma membrane during vegetative growth
